Gene set: HCC1395
Species: Homo sapiens
Database: Harmonizome dataset Sanger Dependency Map Cancer Cell Line Proteomics
Link: https://cellmodelpassports.sanger.ac.uk/passports/SIDM00884
Set type: cell line
Association: gene-cell line associations by differential expression of genes across cell lines
Measurement: protein expression by mass spectrometry

Higher abundance (99):
- ABHD14B (abhydrolase domain containing 14B)
- ACE (angiotensin I converting enzyme)
- ACO1 (aconitase 1)
- ACSM3 (acyl-CoA synthetase medium chain family member 3)
- ACTN1 (actinin alpha 1)
- AKR1B1 (aldo-keto reductase family 1 member B)
- ANKH (ANKH inorganic pyrophosphate transport regulator)
- ASMTL (acetylserotonin O-methyltransferase like)
- BET1 (Bet1 golgi vesicular membrane trafficking protein)
- BGN (biglycan)
- BRD4 (bromodomain containing 4)
- C8orf82 (chromosome 8 open reading frame 82)
- CAPN1 (calpain 1)
- CBR3 (carbonyl reductase 3)
- CDH26 (cadherin 26)
- CISD2 (CDGSH iron sulfur domain 2)
- COL16A1 (collagen type XVI alpha 1 chain)
- COL4A1 (collagen type IV alpha 1 chain)
- COL4A2 (collagen type IV alpha 2 chain)
- COLGALT1 (collagen beta(1-O)galactosyltransferase 1)
- CREG1 (cellular repressor of E1A stimulated genes 1)
- CRTAP (cartilage associated protein)
- CUL2 (cullin 2)
- DNAJB14 (DnaJ heat shock protein family (Hsp40) member B14)
- DNAJC16 (DnaJ heat shock protein family (Hsp40) member C16)
- DNPEP (aspartyl aminopeptidase)
- EDIL3 (EGF like and discoidin domains 3)
- EMC4 (ER membrane protein complex subunit 4)
- EMC8 (ER membrane protein complex subunit 8)
- EPHX1 (epoxide hydrolase 1)
- FBLN1 (fibulin 1)
- FBXO11 (F-box protein 11)
- FBXO2 (F-box protein 2)
- FECH (ferrochelatase)
- FKBP2 (FKBP prolyl isomerase 2)
- FKBP7 (FKBP prolyl isomerase 7)
- FKBP8 (FKBP prolyl isomerase 8)
- FN1 (fibronectin 1)
- G6PD (glucose-6-phosphate dehydrogenase)
- GBP1 (guanylate binding protein 1)
- GCLM (glutamate-cysteine ligase modifier subunit)
- GDE1 (glycerophosphodiester phosphodiesterase 1)
- GOPC (golgi associated PDZ and coiled-coil motif containing)
- GPC6 (glypican 6)
- GTPBP6 (GTP binding protein 6)
- HACL2 (2-hydroxyacyl-CoA lyase 2)
- HDLBP (high density lipoprotein binding protein)
- HSCB (HscB mitochondrial iron-sulfur cluster cochaperone)
- IFI44L (interferon induced protein 44 like)
- IL18R1 (interleukin 18 receptor 1)
- ISG15 (ISG15 ubiquitin like modifier)
- LAMC1 (laminin subunit gamma 1)
- LARP7 (La ribonucleoprotein 7, transcriptional regulator)
- LSS (lanosterol synthase)
- M6PR (mannose-6-phosphate receptor, cation dependent)
- MBD2 (methyl-CpG binding domain protein 2)
- ME1 (malic enzyme 1)
- MECR (mitochondrial trans-2-enoyl-CoA reductase)
- MLF2 (myeloid leukemia factor 2)
- MORF4L2 (mortality factor 4 like 2)
- MTR (5-methyltetrahydrofolate-homocysteine methyltransferase)
- MX1 (MX dynamin like GTPase 1)
- MYL9 (myosin light chain 9)
- NACC1 (nucleus accumbens associated 1)
- NAMPT (nicotinamide phosphoribosyltransferase)
- NENF (neudesin neurotrophic factor)
- NOA1 (nitric oxide associated 1)
- NUDT8 (nudix hydrolase 8)
- NUF2 (NUF2 component of NDC80 kinetochore complex)
- P3H1 (prolyl 3-hydroxylase 1)
- PDLIM5 (PDZ and LIM domain 5)
- PGLS (6-phosphogluconolactonase)
- PGRMC1 (progesterone receptor membrane component 1)
- PGRMC2 (progesterone receptor membrane component 2)
- PHKA2 (phosphorylase kinase regulatory subunit alpha 2)
- PLOD1 (procollagen-lysine,2-oxoglutarate 5-dioxygenase 1)
- PLOD3 (procollagen-lysine,2-oxoglutarate 5-dioxygenase 3)
- PML (PML nuclear body scaffold)
- PPIB (peptidylprolyl isomerase B)
- PRKAR1A (protein kinase cAMP-dependent type I regulatory subunit alpha)
- PRKRA (protein activator of interferon induced protein kinase EIF2AK2)
- QDPR (quinoid dihydropteridine reductase)
- RASAL3 (RAS protein activator like 3)
- REPIN1 (replication initiator 1)
- SIN3A (SIN3 transcription regulator family member A)
- SLC12A9 (solute carrier family 12 member 9)
- SLC52A2 (solute carrier family 52 member 2)
- SP100 (SP100 nuclear body protein)
- SRRM2 (serine/arginine repetitive matrix 2)
- STAT1 (signal transducer and activator of transcription 1)
- TMEM120A (transmembrane protein 120A)
- TMUB1 (transmembrane and ubiquitin like domain containing 1)
- TNC (tenascin C)
- TOM1 (target of myb1 membrane trafficking protein)
- TRDN (triadin)
- TREX1 (three prime repair exonuclease 1)
- TRIP12 (thyroid hormone receptor interactor 12)
- TSPYL1 (TSPY like 1)
- UGDH (UDP-glucose 6-dehydrogenase)

Lower abundance (99):
SURF1, CDKN1C, CASK, SORBS1, CALB2, COL6A3, IGF2BP3, PRPF38B, RRM1, WIPF2, DIP2A, OSBPL3, AP3M1, ARPC2, HNRNPH1, CBR4, RRM2, ARPC5L, HMGN4, IGF2BP2, FGFRL1, LOC105375357, RAB32, CCDC43, SYNCRIP,
CHCHD1, MMRN1, GNL2, SCP2, KIF16B, CD37, F11R, ZNF318, GTF2E1, PRKAG1, ZCCHC8, RANBP2, ARHGAP4, TMA16, KIF22, ATXN2, HTT, AUH, YEATS2, LOC105375484, SVIP, TYMP, POLR2K, PPP6R1, UFL1,
DDX20, NDUFAB1, SNAP23, NDUFAF4, DPH5, ARPC4, NDUFAF3, MTND2P3, TRMT6, TRMT61A, NPY, RANGAP1, ARPC5, ULK3, TBC1D23, TONSL, ARPC1B, CCDC22, PEG10, DCUN1D1, C5orf24, HPS6, SLC9A1, RBM7, CDCA3,
APPL2, ACTR2, GTPBP3, SMC5, KIFC1, MBD3, NELFA, CDH3, PPIC, EEFSEC, ICAM2, CCDC59, RBPJ, RHOB, GFPT2, PBDC1, TRADD, UMPS, GHDC, ACP5, POLR2G, SRD5A3, WDR33, CRLF2
